# adult brain cell body rind

Organism: Drosophila melanogaster
Source: Alliance of Genome Resources curated wild-type expression

Superficial layer of the brain, composed of glia and the cell bodies of neurons (soma).

Genes expressed here (316):
- Cse1: (adult stage, in situ reporter)
- Gart: (adult stage, in situ reporter)
- Tis11 (Tis11 zinc finger protein): (adult stage, in situ reporter)
- cup: (adult stage, in situ reporter)
- CG17931: (adult stage, in situ reporter)
- CtsF: (adult stage, in situ reporter)
- ed: (adult stage, in situ reporter)
- ReepA: (adult stage, in situ reporter)
- Fer2LCH: (adult stage, in situ reporter)
- Hrb98DE: (adult stage, in situ reporter)
- nSyb: (adult stage, RNA in situ) PMID:8229205
- eIF4G1: (adult stage, in situ reporter)
- CG10512: (adult stage, in situ reporter)
- CG43740: (adult stage, in situ reporter)
- cold: (adult stage, in situ reporter)
- Fim: (adult stage, in situ reporter)
- lost: (adult stage, in situ reporter)
- Rack1: (adult stage, in situ reporter)
- DAAM: (adult stage, immunohistochemistry) PMID:26180192
- Pxn: (adult stage, in situ reporter)
- tmod: (adult stage, in situ reporter)
- Mi-2: (adult stage, in situ reporter)
- Ptp69D: (adult stage, in situ reporter)
- hzg (herzog): (adult stage, in situ reporter)
- kis: (adult stage, in situ reporter)
- Npl4: (adult stage, in situ reporter)
- CRAT: (adult stage, in situ reporter)
- zip: (adult stage, in situ reporter)
- HDAC4: (adult stage, in situ reporter)
- Top1: (adult stage, in situ reporter)
- nudC: (adult stage, in situ reporter)
- Mnt (Mnt): (adult stage, in situ reporter)
- dlp: (adult stage, in situ reporter)
- crp: (adult stage, in situ reporter)
- eRF3: (adult stage, in situ reporter)
- shep: (adult stage, in situ reporter)
- Task7: (adult stage, RNA in situ) PMID:17074048
- 5-HT1B: (adult stage, in situ reporter) PMID:22361394
- Got1: (adult stage, in situ reporter)
- SelR: (adult stage, in situ reporter)
- flw: (adult stage, in situ reporter)
- Caper: (adult stage, in situ reporter)
- Myo10A: (adult stage, in situ reporter)
- Dora: (adult stage, in situ reporter)
- PH4alphaEFB: (adult stage, in situ reporter)
- Lamp1: (adult stage, in situ reporter)
- mbc: (adult stage, in situ reporter)
- Slob: (adult stage, immunohistochemistry) PMID:16339006; (adult stage, immunohistochemistry) PMID:15005796; 2 more
- Fs(2)Ket: (adult stage, in situ reporter)
- fabp: (adult stage, in situ reporter)
- raskol: (adult stage, in situ reporter)
- Abl: (adult stage, in situ reporter)
- tral: (adult stage, in situ reporter)
- Jupiter: (adult stage, in situ reporter)
- Ced-12: (adult stage, in situ reporter)
- pum (pumilio): (adult stage, in situ reporter)
- SmD1: (adult stage, in situ reporter)
- Rift: (adult stage, in situ reporter)
- CG42342: (adult stage, in situ reporter)
- Men: (adult stage, in situ reporter)
- CtsB: (adult stage, in situ reporter)
- TyrRII: (adult stage, in situ reporter) PMID:25743690
- CG11030: (adult stage, in situ reporter)
- step: (adult stage, in situ reporter)
- Nrx-IV: (adult stage, in situ reporter)
- CG16812: (adult stage, in situ reporter)
- Akr1B (Aldo-keto reductase 1B): (adult stage, in situ reporter)
- CG6583: (adult stage, in situ reporter)
- Sec61alpha: (adult stage, in situ reporter)
- heph: (adult stage, in situ reporter)
- kst: (adult stage, in situ reporter)
- Eaf: (adult stage, in situ reporter)
- kat80: (adult stage, in situ reporter)
- fne: (adult stage, immunohistochemistry) PMID:22741816
- SmD3: (adult stage, in situ reporter)
- Bacc: (adult stage, in situ reporter) PMID:23142736
- stv: (adult stage, in situ reporter)
- drd: (adult stage, in situ reporter)
- qkr58E-1: (adult stage, in situ reporter)
- PAN3: (adult stage, in situ reporter)
- nrv2 (nervana 2): (adult stage, in situ reporter)
- Sema1a: (adult stage, in situ reporter)
- Cubn2: (adult stage, in situ reporter)
- Mgtor: (adult stage, in situ reporter)
- bun: (adult stage, in situ reporter)
- pug: (adult stage, in situ reporter)
- Zasp52: (adult stage, in situ reporter)
- CG3036: (adult stage, in situ reporter)
- Ten-m: (adult stage, in situ reporter)
- CCT1: (adult stage, in situ reporter)
- Pdk1: (adult stage, in situ reporter)
- JIL-1: (adult stage, in situ reporter)
- Cph: (adult stage, in situ reporter)
- shot: (adult stage, in situ reporter)
- Meltrin: (adult stage, in situ reporter)
- Smr: (adult stage, in situ reporter)
- osa: (adult stage, in situ reporter)
- Bace (beta-site APP-cleaving enzyme): (adult stage, immunohistochemistry) PMID:23152602
- MTA1-like: (adult stage, in situ reporter)
- Pits: (adult stage, in situ reporter)
- fl(2)d: (adult stage, in situ reporter)
- fwe: (adult stage, in situ reporter)
- CG11920: (adult stage, in situ reporter)
- rb (ruby): (pharate adult stage P13, northern) PMID:10790396
- Arpc2: (adult stage, in situ reporter)
- TkR99D (Tachykinin-like receptor at 99D): (adult stage, RNA in situ) PMID:1717263
- GILT1: (adult stage, in situ reporter)
- CG1648: (adult stage, in situ reporter)
- Bsg: (adult stage, in situ reporter)
- trol: (adult stage, in situ reporter)
- PAPLA1: (adult stage, in situ reporter)
- bib: (adult stage, immunohistochemistry) PMID:18760387
- Sh3beta: (adult stage, in situ reporter)
- olf413: (adult stage, in situ reporter)
- Tsr1: (adult stage, in situ reporter)
- tapas: (adult stage, in situ reporter)
- eIF4B: (adult stage, in situ reporter)
- AGO2: (adult stage, in situ reporter)
- Rnb: (adult stage, in situ reporter)
- Task6: (adult stage, RNA in situ) PMID:17074048
- otk: (adult stage, in situ reporter)
- Egfr: (adult stage, RNA in situ) PMID:3093080
- MEP-1: (adult stage, in situ reporter)
- ATPsynbeta (ATP synthase, beta subunit): (adult stage, in situ reporter)
- Amph: (adult stage, in situ reporter)
- CG17839: (adult stage, in situ reporter)
- l(1)G0320: (adult stage, in situ reporter)
- Rab1: (adult stage, in situ reporter)
- Fer1HCH: (adult stage, in situ reporter)
- Moca-cyp: (adult stage, in situ reporter)
- Sema1b: (adult stage, in situ reporter)
- aop: (adult stage, in situ reporter)
- Su(Tpl): (adult stage, in situ reporter)
- RpS9: (adult stage, in situ reporter)
- Dsp1: (adult stage, in situ reporter)
- CG10444: (adult stage, in situ reporter) PMID:25426014
- CG7920: (adult stage, in situ reporter)
- Thor: (adult stage, in situ reporter)
- Ptpmeg: (adult stage, in situ reporter)
- sqd: (adult stage, in situ reporter)
- mip130 (Myb-interacting protein 130): (adult stage, in situ reporter)
- msk (moleskin): (adult stage, in situ reporter)
- sals: (adult stage, in situ reporter)
- flz: (adult stage, in situ reporter)
- nrv1: (adult stage, in situ reporter)
- CG33158: (adult stage, in situ reporter)
- HnRNP-K: (adult stage, in situ reporter)
- Flo2: (adult stage, in situ reporter)
- Papss: (adult stage, in situ reporter)
- mew: (adult stage, in situ reporter)
- CG4829: (adult stage, in situ reporter)
- eIF3a: (adult stage, in situ reporter)
- ZAP3: (adult stage, in situ reporter)
- bol: (adult stage, in situ reporter)
- scny: (adult stage, in situ reporter)
- mts: (adult stage, in situ reporter)
- Gbeta13F: (adult stage, immunohistochemistry) PMID:1910788; (adult stage, RNA in situ) PMID:1910788
- CG7675: (adult stage, in situ reporter)
- Tlk: (adult stage, in situ reporter)
- Hdc: (adult stage, RNA in situ) PMID:8096176
- Sap130: (adult stage, in situ reporter)
- tau: (adult stage, in situ reporter)
- Gar1: (adult stage, in situ reporter)
- Lk6: (adult stage, in situ reporter)
- CG3902: (adult stage, in situ reporter)
- lama: (adult stage, in situ reporter) PMID:25426014
- Pss: (adult stage, in situ reporter)
- Gdi (GDP dissociation inhibitor): (adult stage, in situ reporter)
- Pde11: (adult stage, in situ reporter)
- Imp: (adult stage, in situ reporter)
- larp: (adult stage, in situ reporter)
- CCT8: (adult stage, in situ reporter)
- pdm3: (adult stage, immunohistochemistry) PMID:22190420
- Cam: (adult stage, in situ reporter)
- eIF5B: (adult stage, in situ reporter)
- ss: (adult stage, in situ reporter)
- rump: (adult stage, in situ reporter)
- obst-E: (adult stage, in situ reporter)
- 5-HT7: (adult stage, in situ reporter) PMID:22361394
- Rbfox1: (adult stage, in situ reporter)
- dap: (adult stage, in situ reporter)
- U2af50: (adult stage, in situ reporter)
- Trxr1 (Thioredoxin reductase 1): (adult stage, in situ reporter)
- Fas3 (Fasciclin 3): (adult stage, in situ reporter)
- Vha16-1: (adult stage, in situ reporter)
- CG8036: (adult stage, in situ reporter)
- mbl: (adult stage, in situ reporter)
- para (paralytic): (adult stage, RNA in situ) PMID:8387373
- Klp54D: (adult stage, in situ reporter)
- drk: (adult stage, in situ reporter)
- Pdcd4: (adult stage, in situ reporter)
- Pdi: (adult stage, in situ reporter)
- CG17292: (adult stage, in situ reporter)
- Gfrl: (adult stage, RNA in situ) PMID:23284846
- Unc-115b: (adult stage, in situ reporter)
- CG6724: (adult stage, in situ reporter)
- me31B: (adult stage, in situ reporter)
- CCT7: (adult stage, in situ reporter)
- UGP: (adult stage, in situ reporter)
- Asph: (adult stage, in situ reporter)
- dpy: (adult stage, in situ reporter)
- Nlp: (adult stage, in situ reporter)
- Capr: (adult stage, in situ reporter)
- N: (adult stage, in situ reporter)
- Dgk: (adult stage, transcript expression) PMID:1321433
- yemG9.5 (yema gene 9.5): (pharate adult stage P10, RNA in situ) PMID:1699639; (pharate adult stage, RNA in situ) PMID:1699639; 15 more
- BNIP3: (adult stage, in situ reporter)
- Chchd2: (adult stage, in situ reporter)
- emc: (adult stage, in situ reporter)
- stwl: (adult stage, in situ reporter)
- Dek: (adult stage, in situ reporter)
- Mdh2: (adult stage, in situ reporter)
- dsx-c73A: (adult stage, in situ reporter)
- Ino80: (adult stage, in situ reporter)
- for: (adult stage, in situ reporter)
- Cat: (adult stage, in situ reporter)
- Unc-115a: (adult stage, in situ reporter)
- bel (belle): (adult stage, in situ reporter)
- Sytbeta: (adult stage, in situ reporter)
- CG31997: (adult stage, in situ reporter)
- Dys: (adult stage, in situ reporter)
- nej: (adult stage, in situ reporter)
- twin: (adult stage, in situ reporter)
- Ctps: (adult stage, in situ reporter)
- glec: (adult stage, in situ reporter)
- CG10984: (adult stage, in situ reporter)
- stx: (adult stage, in situ reporter)
- CG6340: (adult stage, in situ reporter)
- AMPdeam: (adult stage, in situ reporter)
- Ubx: (adult stage, in situ reporter)
- Pop2: (adult stage, in situ reporter)
- orb2: (adult stage, in situ reporter); (adult stage, in situ reporter) PMID:23083740
- Vha55: (adult stage, in situ reporter)
- CG14207: (adult stage, in situ reporter)
- CG6293: (adult stage, in situ reporter)
- KCNQ: (adult stage, RNA in situ) PMID:16267222
- l(2)k01209: (adult stage, in situ reporter)
- Ifrd1: (adult stage, in situ reporter)
- NetB: (adult stage, in situ reporter)
- NetA: (adult stage, in situ reporter)
- cno: (adult stage, in situ reporter)
- Ald1: (adult stage, in situ reporter)
- Sdc: (adult stage, in situ reporter)
- Rtnl1 (Reticulon-like1): (adult stage, in situ reporter)
- pbl: (adult stage, in situ reporter)
- sm (smooth): (adult stage, in situ reporter)
- Pkn: (adult stage, in situ reporter)
- Cda4: (adult stage, in situ reporter)
- kuz: (adult stage, in situ reporter)
- Galphai: (adult stage, immunohistochemistry) PMID:2108229
- Appl: (adult stage, immunohistochemistry) PMID:23152602
- unk: (adult stage, in situ reporter)
- Sema2a: (adult stage, in situ reporter)
- ps: (adult stage, in situ reporter)
- Gga: (adult stage, immunohistochemistry) PMID:21923734
- Galphas: (adult stage, immunohistochemistry) PMID:2108229; (adult stage, RNA in situ) PMID:2498884
- seq: (adult stage, in situ reporter)
- htk: (adult stage, in situ reporter)
- Ankle2 (Ankle2): (adult stage, in situ reporter)
- Rm62: (adult stage, in situ reporter)
- Paics: (adult stage, in situ reporter)
- vsg: (adult stage, in situ reporter)
- tsr: (adult stage, in situ reporter)
- RnpS1: (adult stage, in situ reporter)
- Mapmodulin: (adult stage, in situ reporter)
- LRP1: (adult stage, in situ reporter)
- CG32066: (adult stage, in situ reporter)
- rg: (adult stage, in situ reporter)
- Spred: (adult stage, in situ reporter)
- Indy: (adult stage, in situ reporter)
- mask: (adult stage, in situ reporter)
- lola: (adult stage, in situ reporter)
- CG2003: (adult stage, in situ reporter)
- ORMDL: (adult stage, in situ reporter)
- Oda (Ornithine decarboxylase antizyme): (adult stage, in situ reporter)
- CG1910: (adult stage, in situ reporter)
- rngo: (adult stage, in situ reporter)
- eIF1A: (adult stage, in situ reporter)
- Lsd-2: (adult stage, in situ reporter)
- rut: (adult stage, in situ reporter) PMID:9120439
- cher: (adult stage, in situ reporter)
- CG9338: (adult stage, in situ reporter)
- 14-3-3epsilon: (adult stage, in situ reporter)
- Gli: (adult stage, in situ reporter)
- ATPsynO: (adult stage, in situ reporter)
- vig: (adult stage, in situ reporter)
- fax: (adult stage, in situ reporter)
- Hsp110: (adult stage, in situ reporter)
- kipf: (adult stage, in situ reporter)
- ab: (adult stage, in situ reporter)
- qtc: (adult stage, RNA in situ) PMID:10747058
- Nf1: (adult stage, RNA in situ) PMID:20668197
- skd: (adult stage, in situ reporter)
- nmo: (adult stage, in situ reporter)
- Alh: (adult stage, in situ reporter)
- Fur1: (adult stage, RNA in situ) PMID:1545235
- CG7985: (adult stage, in situ reporter)
- Usp10: (adult stage, in situ reporter)
- Galphao: (adult stage, immunohistochemistry) PMID:2108229
- CG42258 (uncharacterized protein): (adult stage, in situ reporter)
- chrb: (adult stage, in situ reporter)
- mgl (Megalin): (adult stage, in situ reporter)
- Fas2: (adult stage, in situ reporter)
- CG1640: (adult stage, in situ reporter)
- Pgant9: (adult stage, in situ reporter)
- hth: (adult stage, in situ reporter)
- stai: (adult stage, in situ reporter)
- sdk: (adult stage, in situ reporter)
- Hmgcr: (adult stage, immunohistochemistry) PMID:17264888
- tkv: (adult stage, in situ reporter)
- LRR: (adult stage, in situ reporter)
- Uhg1: (adult stage, in situ reporter)
- Eip63E: (adult stage, in situ reporter)
- IA-2: (adult stage, in situ reporter)
- Gad1 (Glutamic acid decarboxylase 1): (adult stage, in situ reporter)
- Cngl: (adult stage, immunohistochemistry) PMID:10886412; (adult stage, RNA in situ) PMID:10886412

Further genes annotated to more specific terms (118):
Dh44, vkg, Optix, Dh31-R, Vsx1, nemy, Lkr, Octbeta1R, apt, Bx, AstA, Eaat1, sNPF-R, CycA, e, fru, inc, Atg16, Ktl, Ilp2, amon, Delta, cnc, pnt, CG7744,
lilli, ITP, myo, Fs, Inx2, Kdm2, elav, tll, bsh, MFS14, nAChRbeta1, HisCl1, B4, grsm, NimB2, ap, CtsL1, DIP-gamma, bi, CG4887, Tudor-SN, Vsx2, ChAT, Crz, AstA-R2,
Dll, bero, cas, Lgr4, Lerp, natalisin, CG1544, stan, Mip, Tdc2, Dh31, Alp4, VGlut, Akap200, Kdm5, Nadk2, ct, Cyp6a17, dome, CG2656, Pi3K68D, NKCC, Aldh-III, SIFa, dsx,
Ncc69, CG30015, Octbeta2R, Dsor1, sws, Pdfr, RhoGAP18B, Tsp42Ed, cry, dpr11, AstC-R2, Dmtn, AstC-R1, Ilk, spin, Oct-TyrR, ey, GABA-B-R2, l(2)Mai179, wrapper, per, gem, Arc1, Dh44-R2, Vdup1,
drpr, dysc, Ent2, Dop1R1, dimm, CG31075, moody, Dh44-R1, hry, Targ2, hts, ort, Ntan1, if, sax, Rdl, Tab2, PICK1

Identifier: FBbt:00003625
Synonyms: adult brain cortex
Parent terms: is a cell body rind of adult central nervous system; part of adult brain
Child terms with annotated genes: cell body rind of adult subesophageal zone (1); cell body rind of adult protocerebrum (121); adult lateral brain cell body rind (5); adult brain cell body glial mesh (27); cell body rind of adult deutocerebrum (3); adult posterior brain cell body rind (1); cell body rind along midline of adult brain (92)
